prostanoid biosynthetic process
Macaca mulatta, Gene Ontology annotations

The chemical reactions and pathways resulting in the formation of prostanoids, any compound based on or derived from the prostanoate structure.

Identifier: GO:0046457
Synonyms: prostanoid anabolism; prostanoid biosynthesis; prostanoid formation; prostanoid synthesis
Parent terms: is a unsaturated fatty acid biosynthetic process; is a prostanoid metabolic process; is a icosanoid biosynthetic process
Child terms with annotated genes: prostaglandin biosynthetic process (16)
Aspect: biological process
Evidence codes: IEA electronic annotation

Genes annotated directly: involved in, IEA (4):
- PTGES2 (prostaglandin E synthase 2)
- PTGS1 (prostaglandin-endoperoxide synthase 1)
- PTGS2 (prostaglandin-endoperoxide synthase 2)
- TBXAS1 (thromboxane A synthase 1)

Further genes annotated to more specific terms (12):
PTGIS, LOC717517, PTGDS, PTGES, A0A1D5QRA2, PTGES3, PLA2G4A, CTHRC1, PNPLA8, CD74, PRXL2B, DAGLB
